microRNA set: regulation of cellular component organization
Species: Homo sapiens
Database: miEAA, miRPathDB GO Biological process mature

microRNAs (133):
hsa-miR-129-1-3p hsa-miR-138-5p hsa-miR-17-5p hsa-miR-148a-3p hsa-miR-30b-5p hsa-miR-34a-5p hsa-miR-198 hsa-miR-125b-5p hsa-miR-222-3p hsa-miR-1343-5p hsa-miR-214-3p hsa-miR-199a-5p hsa-miR-495-3p hsa-miR-486-3p hsa-miR-487a-3p hsa-miR-30a-5p hsa-miR-4260 hsa-miR-30a-3p hsa-miR-26a-5p hsa-miR-92a-1-5p hsa-miR-663a hsa-miR-92b-3p hsa-miR-200a-3p hsa-miR-361-5p hsa-miR-144-3p
hsa-miR-19b-3p hsa-miR-153-3p hsa-miR-20a-5p hsa-miR-221-3p hsa-miR-1-3p hsa-miR-33a-5p hsa-miR-34c-5p hsa-miR-4723-5p hsa-miR-939-5p hsa-miR-129-2-3p hsa-miR-331-3p hsa-miR-6766-5p hsa-miR-6763-5p hsa-miR-541-5p hsa-miR-206 hsa-miR-29a-3p hsa-miR-4700-5p hsa-miR-491-5p hsa-miR-29b-3p hsa-miR-99b-3p hsa-miR-192-5p hsa-miR-1255a hsa-miR-324-3p hsa-miR-193a-3p hsa-miR-451a
hsa-miR-101-3p hsa-miR-143-3p hsa-miR-203a-3p hsa-miR-125a-5p hsa-miR-3678-5p hsa-miR-100-5p hsa-miR-182-5p hsa-miR-106b-5p hsa-miR-128-2-5p hsa-miR-128-1-5p hsa-miR-124-3p hsa-miR-625-3p hsa-miR-96-5p hsa-miR-21-5p hsa-miR-16-5p hsa-miR-205-5p hsa-miR-130a-3p hsa-miR-30c-5p hsa-miR-204-5p hsa-miR-1296-5p hsa-miR-92a-3p hsa-miR-210-3p hsa-miR-328-3p hsa-miR-145-5p hsa-miR-181a-5p
hsa-miR-218-5p hsa-miR-641 hsa-miR-5587-3p hsa-miR-155-5p hsa-miR-200c-3p hsa-miR-18a-5p hsa-miR-19a-3p hsa-miR-6756-5p hsa-miR-4667-5p hsa-miR-141-3p hsa-miR-149-5p hsa-miR-3175 hsa-miR-2467-5p hsa-miR-29c-3p hsa-miR-10a-5p hsa-miR-133a-3p hsa-miR-130b-3p hsa-miR-93-5p hsa-miR-744-5p hsa-miR-9-5p hsa-miR-6875-5p hsa-miR-181b-5p hsa-miR-6870-5p hsa-miR-342-5p hsa-miR-133b
hsa-miR-152-3p hsa-miR-215-5p hsa-miR-1255b-5p hsa-miR-429 hsa-miR-432-5p hsa-miR-184 hsa-miR-493-3p hsa-miR-185-5p hsa-miR-125b-1-3p hsa-miR-574-3p hsa-let-7b-5p hsa-miR-10b-5p hsa-miR-3150a-3p hsa-miR-615-3p hsa-miR-27a-3p hsa-miR-146a-5p hsa-miR-6825-5p hsa-miR-448 hsa-miR-22-3p hsa-miR-128-3p hsa-miR-8089 hsa-miR-224-5p hsa-miR-1-5p hsa-miR-223-3p hsa-miR-193b-3p
hsa-miR-126-3p hsa-miR-449a hsa-let-7c-5p hsa-miR-200b-3p hsa-miR-31-5p hsa-miR-3617-5p hsa-miR-4675 hsa-miR-376c-3p
